Phenotype: sluggish
Species: Caenorhabditis elegans
Database: WormBase phenotype annotations
Description: Animals move more slowly compared with control animals.
Identifier: WBPhenotype:0000646
Parent terms: is a locomotion reduced

Genes whose perturbation gives this phenotype (234):
- clpp-1: (RNAi) WBPaper00006395
- egl-18: (RNAi) WBPaper00006395; (RNAi) WBPaper00004833
- mdf-2: (allele) WB:WBVar00241258
- grk-2: (allele) WBPaper00053144
- npr-25: (RNAi) WBPaper00006132
- unc-100: (allele) WB:WBVar00248851
- rab-3: (allele) WBPaper00027711; (RNAi) WBPaper00005654
- sec-8: (RNAi) WBPaper00006395
- unc-87: (allele) WB:WBVar00143839
- tnt-2: (RNAi) WBPaper00006395
- ire-1: (RNAi) WBPaper00005044
- Y49E10.21: (RNAi) WBPaper00005654
- ver-4: (RNAi) WBPaper00005654
- mau-7: (allele) WB:WBVar00241255
- hda-2: (RNAi) WBPaper00029258
- trpp-8: (RNAi) WBPaper00006395
- fat-3: (allele) WBPaper00005233
- fat-2 (Delta(12) fatty acid desaturase fat-2;Fatty acid desaturase): (allele) WBPaper00005233
- unc-40: (allele) WB:WBVar00143078
- math-21: (RNAi) WBPaper00005654
- rsp-7: (RNAi) WBPaper00005654
- npp-2: (RNAi) WBPaper00006395
- npr-3: (RNAi) WBPaper00006132
- unc-78: (allele) WB:WBVar00143840; (RNAi) WBPaper00005654; (RNAi) WBPaper00006395
- unc-113: (allele) WB:WBVar00604117
- sand-1: (allele) WBPaper00028972
- Y59A8B.46: (allele) WB:WBVar00250352
- mdt-28: (RNAi) WBPaper00006395
- syd-2 (Liprin-alpha): (allele) WBPaper00003678; (allele) WBPaper00035430
- ebax-1: (allele) WB:WBVar00251223
- unc-86: (allele) WBPaper00000179; (RNAi) WBPaper00006395
- cyp-13A8: (RNAi) WBPaper00005654
- egl-30 (Guanine nucleotide-binding protein subunit alpha): (allele) WBPaper00000914; (allele) WBPaper00040471; (allele) WBPaper00061301
- coq-1 (All trans-polyprenyl-diphosphate synthase PDSS1): (RNAi) WBPaper00006395
- unc-54: (allele) WBPaper00000914; (allele) WB:WBVar00241697; (RNAi) WBPaper00001470
- mec-2: (allele) WB:WBVar00266491
- lev-11: (RNAi) WBPaper00005168
- unc-47: (allele) WB:WBVar00143102
- mtm-3: (RNAi) WBPaper00031664
- C06A5.13: (allele) WB:WBVar00248856
- alg-1: (allele) WB:WBVar00249417; (allele) WB:WBVar00249535
- orc-2: (RNAi) WBPaper00006395
- sams-3: (RNAi) WBPaper00006395
- mau-4: (allele) WB:WBVar00241249
- tsr-2 (Pre-rRNA-processing protein TSR2 homolog): (RNAi) WBPaper00005654
- rars-1: (allele) WBPaper00032521
- mec-14: (allele) WB:WBVar00266518
- snb-1: (allele) WB:WBVar00088815
- mec-3: (allele) WB:WBVar00143928
- toca-2: (allele) WB:WBVar00251028
- vgln-1 (K Homology domain-containing protein): (RNAi) WBPaper00006395
- unc-101: (allele) WB:WBVar00088529
- gro-3: (allele) WB:WBVar00144874
- tba-4: (RNAi) WBPaper00026635
- unc-108: (allele) WBPaper00038528; (allele) WB:WBVar00143423
- Y59A8B.45: (allele) WB:WBVar00250352
- unc-33 (Amidohydrolase-related domain-containing protein;Protein unc-33): (allele) WB:WBVar00143034
- D1046.6: (RNAi) WBPaper00006395
- mdt-22 (Mediator of RNA polymerase II transcription subunit 22): (RNAi) WBPaper00006395
- unc-98: (allele) WB:WBVar00248848; (allele) WB:WBVar00249636
- myrf-1: (RNAi) WBPaper00005487
- F10E7.9: (RNAi) WBPaper00005654
- mec-6: (allele) WB:WBVar00143932
- unc-16 (JNK-interacting protein): (allele) WBPaper00000635; (allele) WB:WBVar00142966
- mec-10: (allele) WB:WBVar00144066
- C47E12.2 (ADP/ATP translocase): (RNAi) WBPaper00006395
- emc-2: (RNAi) WBPaper00006395
- F54E7.11 (ncRNA): (RNAi) WBPaper00005654
- M01D7.11: (allele) WBPaper00061301
- tpst-1: (RNAi) WBPaper00029258
- unc-44: (RNAi) WBPaper00005654
- eat-1: (allele) WBPaper00001709; (allele) WB:WBVar00144760
- bpr-1: (allele) WBPaper00024241
- unc-125: (allele) WB:WBVar00087932
- ntl-4: (RNAi) WBPaper00006395
- unc-120: (allele) WB:WBVar00248740
- mec-8 (RRM domain-containing protein): (allele) WB:WBVar00143178
- bus-5: (RNAi) WBPaper00006395
- unc-103: (allele) WBPaper00000914
- clec-119 (C-type LECtin): (RNAi) WBPaper00006395
- nrf-6: (RNAi) WBPaper00005654
- frh-1: (RNAi) WBPaper00028282
- puf-9 (PUM-HD domain-containing protein): (RNAi) WBPaper00005654
- let-331: (allele) WBPaper00001474
- wts-1: (RNAi) WBPaper00006395
- egl-45: (allele) WBPaper00001133
- mau-8: (allele) WB:WBVar00241256
- ssp-32: (RNAi) WBPaper00006395
- sup-42: (allele) WB:WBVar00088477
- unc-95: (allele) WB:WBVar00248845
- hsp-90 (Heat shock protein 90): (allele) WB:WBVar00095113
- nhr-49: (RNAi) WBPaper00006395
- unc-64: (allele) WB:WBVar00143062
- mrp-5: (RNAi) WBPaper00006395
- unc-80: (allele) WB:WBVar00143879; (RNAi) WBPaper00006395
- unc-62: (allele) WB:WBVar00143365
- tmem-39: (RNAi) WBPaper00006395
- unc-74: (allele) WB:WBVar00143565
- cfim-2: (RNAi) WBPaper00006395
- clsp-1: (RNAi) WBPaper00029258
- sams-4: (RNAi) WBPaper00006395
- unc-27: (allele) WB:WBVar00142999; (allele) WB:WBVar00248850
- egl-19: (allele) WBPaper00000635
- clk-2: (RNAi) WBPaper00004941
- unc-50: (allele) WB:WBVar00143101
- apl-1 (Amyloid-beta-like protein): (RNAi) WBPaper00005654
- mec-15: (allele) WB:WBVar00266580
- T07E3.2 (uncharacterized protein): (RNAi) WBPaper00026635
- mec-7: (allele) WB:WBVar00143933
- dyf-3: (allele) WBPaper00002087
- ngn-1: (allele) WB:WBVar00251332
- unc-15: (allele) WB:WBVar00142948
- mec-5: (allele) WB:WBVar00143930
- unc-38: (allele) WB:WBVar00143072
- glp-1: (allele) WBPaper00029334
- unc-73: (allele) WBPaper00038528; (allele) WB:WBVar00054092; (allele) WB:WBVar00095020; 3 more
- fkh-2: (RNAi) WBPaper00004461
- unc-30 (Homeobox domain-containing protein;Homeobox protein unc-30): (allele) WB:WBVar00143025
- mec-1: (allele) WB:WBVar00143718
- C13B9.2: (RNAi) WBPaper00006395
- mec-9: (allele) WB:WBVar00266499
- pdi-2: (RNAi) WBPaper00005654
- jph-1: (RNAi) WBPaper00005001
- unc-117: (allele) WB:WBVar00144749
- ppfr-4: (RNAi) WBPaper00029258
- fbxb-41: (RNAi) WBPaper00026635
- ect-2: (RNAi) WBPaper00005654
- pid-3: (RNAi) WBPaper00006395
- ard-1: (RNAi) WBPaper00006395
- che-3: (allele) WBPaper00000214
- lron-9: (RNAi) WBPaper00029258
- avr-14: (allele) WB:WBVar00249693
- eat-3 (Dynamin-like GTPase OPA1, mitochondrial): (allele) WBPaper00001709; (RNAi) WBPaper00031851
- cst-2 (Serine/threonine-protein kinase cst-1): (RNAi) WBPaper00006132
- dpy-10: (RNAi) WBPaper00005654
- unc-46: (allele) WB:WBVar00143011
- aex-6: (allele) WB:WBVar00242462
- rack-1: (RNAi) WBPaper00006395; (RNAi) WBPaper00046120
- unc-43: (allele) WBPaper00000914; (allele) WB:WBVar00143187
- C23H3.5: (RNAi) WBPaper00006395
- car-1: (RNAi) WBPaper00006395
- marc-2: (RNAi) WBPaper00005654
- ldb-1: (RNAi) WBPaper00004360
- kin-2: (RNAi) WBPaper00027739
- rnr-1: (RNAi) WBPaper00029258
- eat-2: (allele) WB:WBVar00000014
- rpl-35A: (RNAi) WBPaper00005654
- unc-79: (allele) WBPaper00000958
- ebp-1: (allele) WB:WBVar00250352
- mec-4: (allele) WBPaper00039982; (allele) WB:WBVar00266515
- unc-14 (RUN domain-containing protein): (allele) WB:WBVar00142939
- vhp-1: (RNAi) WBPaper00005654
- unc-53 (Adapter protein unc-53;Calponin-homology (CH) domain-containing protein): (allele) WB:WBVar00143183
- pry-1: (RNAi) WBPaper00029258
- rpb-12: (RNAi) WBPaper00029258
- lin-66: (RNAi) WBPaper00029258
- kbp-1: (RNAi) WBPaper00029258
- unc-75: (allele) WB:WBVar00143628
- ttc-17: (RNAi) WBPaper00006395
- unc-49: (allele) WBPaper00038249
- mec-12: (allele) WB:WBVar00144145
- rpm-1: (allele) WBPaper00048707
- mop-25.2: (RNAi) WBPaper00005654
- twk-18 (TWiK family of potassium channels protein 18): (allele) WB:WBVar00144388
- ccar-1: (RNAi) WBPaper00006395
- egl-38: (allele) WBPaper00000635
- T23G5.7 (ncRNA): (RNAi) WBPaper00029258
- ssp-36: (RNAi) WBPaper00006395
- gob-1: (RNAi) WBPaper00006395
- unc-2: (allele) WB:WBVar00089208; (allele) WB:WBVar00142938
- unc-25: (allele) WB:WBVar00143000
- gakh-1: (RNAi) WBPaper00005654
- eipr-1 (EARP-interacting protein 1): (allele) WBPaper00049619
- ric-4: (allele) WB:WBVar00088826
- gsa-1: (allele) WBPaper00027739
- epn-1: (RNAi) WBPaper00006395
- capg-1 (Condensin complex subunit capg-1): (RNAi) WBPaper00006395
- mdt-10: (RNAi) WBPaper00006395
- unc-55: (allele) WB:WBVar00143181
- F54E7.10: (RNAi) WBPaper00005654
- unc-63: (allele) WB:WBVar00143040
- pmt-1: (RNAi) WBPaper00005654
- pdp-1: (allele) WBPaper00038374
- suox-1 (Cytochrome b5 heme-binding domain-containing protein;sulfite oxidase): (RNAi) WBPaper00006395
- unc-45 (UNC-45/Cro1/She4 central domain-containing protein): (allele) WBPaper00000031; (RNAi) WBPaper00005654
- daam-1: (allele) WBPaper00041258
- usp-5: (RNAi) WBPaper00006395
- F47B7.2: (RNAi) WBPaper00005654
- C36E6.2: (RNAi) WBPaper00006395; (RNAi) WBPaper00026635
- set-16: (RNAi) WBPaper00005654
- Y59A8B.44: (allele) WB:WBVar00250352
- unc-65: (allele) WB:WBVar00143138
- rfth-1 (Man(5)GlcNAc(2)-PP-dolichol translocation protein RFT1): (RNAi) WBPaper00006395
- myo-3: (RNAi) WBPaper00005654
- alh-6: (RNAi) WBPaper00006395
- unc-31: (allele) WBPaper00000031; (allele) WB:WBVar00143608
- aha-1 (Aryl hydrocarbon receptor nuclear translocator homolog): (RNAi) WBPaper00006395
- C36H8.1: (RNAi) WBPaper00005654
- nhr-40: (RNAi) WBPaper00028428
- gtl-2: (allele) WB:WBVar00250456
- unc-70: (RNAi) WBPaper00005654
- dab-1: (RNAi) WBPaper00005654; (RNAi) WBPaper00006395
- unc-60: (allele) WB:WBVar00143397; (allele) WB:WBVar00143431; (allele) WB:WBVar00143571
- F53F10.9: (allele) WBPaper00038528
- egl-10: (allele) WBPaper00000635
- syd-9: (allele) WBPaper00027711; (RNAi) WBPaper00027711
- srt-4: (RNAi) WBPaper00026635
- his-72: (RNAi) WBPaper00029258
- unc-68: (allele) WB:WBVar00143286; (allele) WB:WBVar00143612; (allele) WB:WBVar00144733; 4 more
- asd-2 (K Homology domain-containing protein;RNA-binding protein asd-2): (RNAi) WBPaper00006395
- pcdr-1: (RNAi) WBPaper00006132
- cel-1: (RNAi) WBPaper00006395
- mau-5: (allele) WB:WBVar00241232
- pek-1: (RNAi) WBPaper00005044
- ins-6: (allele) WB:WBVar00251303
- unc-82: (allele) WB:WBVar00143842
- F56F11.4: (RNAi) WBPaper00029258
- dpy-30: (RNAi) WBPaper00005654
- snfc-5: (RNAi) WBPaper00005654
- egl-23: (allele) WBPaper00000635
- T14B4.19: (RNAi) WBPaper00005654
- unc-94: (allele) WB:WBVar00248856
- W02B3.8: (allele) WBPaper00053144
- mlc-2: (RNAi) WBPaper00006395; (RNAi) WBPaper00026635
- cst-1: (RNAi) WBPaper00006132
- mec-18: (allele) WB:WBVar00266587
- clr-1: (RNAi) WBPaper00005654
- sams-1 (putative S-adenosylmethionine synthase 1): (RNAi) WBPaper00038215
- epg-5: (allele) WB:WBVar00252110; (RNAi) WBPaper00005654
- W09G12.8: (RNAi) WBPaper00006395
- pcyt-1 (Putative choline-phosphate cytidylyltransferase;choline-phosphate cytidylyltransferase): (allele) WB:WBVar00249636
- rps-12: (RNAi) WBPaper00005654
- unc-36: (allele) WBPaper00001709; (allele) WB:WBVar00143195
- glr-1: (allele) WB:WBVar00088412
